G protein signaling pathways
Rattus norvegicus, Wikipathways, Enrichment Map gene sets

Identifier: WP73

Genes (71):
- Adcy1 (adenylate cyclase 1)
- Adcy2 (adenylate cyclase 2)
- Adcy3 (adenylate cyclase 3)
- Adcy4 (adenylate cyclase 4)
- Adcy5 (adenylate cyclase 5)
- Adcy7 (adenylate cyclase 7)
- Adcy8 (adenylate cyclase 8)
- Adcy9 (adenylate cyclase 9)
- Akap1 (A-kinase anchoring protein 1)
- Akap12 (A-kinase anchoring protein 12)
- Akap13 (A-kinase anchoring protein 13)
- Akap3 (A-kinase anchoring protein 3)
- Akap4 (A-kinase anchoring protein 4)
- Akap7 (A-kinase anchoring protein 7)
- Akap8 (A-kinase anchoring protein 8)
- Akap9 (A-kinase anchoring protein 9)
- Arhgef1 (Rho guanine nucleotide exchange factor 1)
- Gna12 (G protein subunit alpha 12)
- Gna13 (G protein subunit alpha 13)
- Gna14 (G protein subunit alpha 14)
- Gnai1 (G protein subunit alpha i1)
- Gnai3 (G protein subunit alpha i3)
- Gnal (G protein subunit alpha L)
- Gnao1 (G protein subunit alpha o1)
- Gnaq (G protein subunit alpha q)
- Gnas (GNAS complex locus)
- Gnaz (G protein subunit alpha z)
- Gnb1 (G protein subunit beta 1)
- Gnb2 (G protein subunit beta 2)
- Gnb3 (G protein subunit beta 3)
- Gng11 (G protein subunit gamma 11)
- Gng12 (G protein subunit gamma 12)
- Gng13 (G protein subunit gamma 13)
- Gng3 (G protein subunit gamma 3)
- Gng5 (G protein subunit gamma 5)
- Gng8 (G protein subunit gamma 8)
- Gngt1 (G protein subunit gamma transducin 1)
- Hras (HRas proto-oncogene, GTPase)
- Itpr1 (inositol 1,4,5-trisphosphate receptor, type 1)
- Kcnj3 (potassium inwardly-rectifying channel, subfamily J, member 3)
- Nras (NRAS proto-oncogene, GTPase)
- Palm2akap2 (PALM2 and AKAP2 fusion)
- Pde1a (phosphodiesterase 1A)
- Pde1c (phosphodiesterase 1C)
- Pde4b (phosphodiesterase 4B)
- Pde4c (phosphodiesterase 4C)
- Pde4d (phosphodiesterase 4D)
- Pde7a (phosphodiesterase 7A)
- Pde7b (phosphodiesterase 7B)
- Pde8a (phosphodiesterase 8A)
- Pde8b (phosphodiesterase 8B)
- Plcb3 (phospholipase C beta 3)
- Ppp3ca (protein phosphatase 3 catalytic subunit alpha)
- Ppp3cc (protein phosphatase 3 catalytic subunit gamma)
- Prkaca (protein kinase cAMP-activated catalytic subunit alpha)
- Prkacb (protein kinase cAMP-activated catalytic subunit beta)
- Prkar1a (protein kinase cAMP-dependent type I regulatory subunit alpha)
- Prkar1b (protein kinase cAMP-dependent type I regulatory subunit beta)
- Prkar2b (protein kinase cAMP-dependent type II regulatory subunit beta)
- Prkca (protein kinase C, alpha)
- Prkcb (protein kinase C, beta)
- Prkcd (protein kinase C, delta)
- Prkce (protein kinase C, epsilon)
- Prkcg (protein kinase C, gamma)
- Prkci (protein kinase C, iota)
- Prkcq (protein kinase C, theta)
- Prkcz (protein kinase C, zeta)
- Prkd3 (protein kinase D3)
- Rhoa (ras homolog family member A)
- Rras (RAS related)
- Slc9a1 (solute carrier family 9 member A1)
